# Hennekam lymphangiectasia-lymphedema syndrome 2

Organism: Homo sapiens
Source: GenCC gene-disease validity submissions

Genes (1):
- FAT4 (FAT atypical cadherin 4): strong (autosomal recessive, Labcorp Genetics (formerly Invitae)) PMID:24056717 PMID:24913602; definitive (autosomal recessive, G2P) PMID:24913602

Identifier: MONDO:0014454
